Organism: Xenopus tropicalis
Source: Gene Ontology annotations
Aspect: molecular function
Evidence codes: IBA biological aspect of ancestor

Genes annotated directly: enables, IBA (11):
- LOC100488106 (peptidyl-prolyl cis-trans isomerase)
- LOC100496569 (peptidyl-prolyl cis-trans isomerase)
- nktr (natural killer cell triggering receptor)
- ppia (peptidylprolyl isomerase A (cyclophilin A))
- ppib (peptidylprolyl isomerase B)
- ppic (peptidylprolyl isomerase C (cyclophilin C))
- ppid (peptidylprolyl isomerase D (cyclophilin D))
- ppie (peptidylprolyl isomerase E (cyclophilin E))
- ppif (peptidylprolyl isomerase F)
- ppig (peptidylprolyl isomerase G (cyclophilin G))
- ppih (peptidylprolyl isomerase H)

GO term: cyclosporin A binding
Binding to cyclosporin A, a cyclic undecapeptide that contains several N-methylated and unusual amino acids.
Identifier: GO:0016018
Parent terms: is a binding
